Beckwith-Wiedemann syndrome
Caenorhabditis elegans, Alliance of Genome Resources disease annotations

A syndrome characterized by overgrowth (macrosomia), an increased risk of childhood cancer and congenital malformations.

Identifier: DOID:5572
Synonyms: AUTOSOMAL DOMINANT KCNQ1-RELATED DISEASE; BWS; EMG Syndrome; EMG Syndromes; Exomphalos-Macroglossia-Gigantism Syndrome; KCNQ1-RELATED CONDITION
Parent terms: is a chromosomal disease; is a syndrome; is a Multiple Abnormalities
Evidence codes: IEA electronic annotation

Associated genes (3):
- kqt-3 (Potassium voltage-gated channel subfamily KQT member 1): implicated via orthology, IEA based on Kcnq1 (Mmu)
- cki-2 (Cyclin-dependent kinase inhibitor domain-containing protein): implicated via orthology, IEA based on CDKN1C (Hsa), Cdkn1c (Mmu)
- unc-70 (Spectrin beta chain): implicated via orthology, IEA based on Sptbn1 (Mmu)
